# response to unfolded protein

Organism: Aspergillus nidulans FGSC A4
Source: Gene Ontology annotations
Aspect: biological process
Evidence codes: IEA electronic annotation

Any process that results in a change in state or activity of a cell or an organism (in terms of movement, secretion, enzyme production, gene expression, etc.) as a result of an unfolded protein stimulus.

Genes annotated directly (2):
- bimG: involved in, IEA
- bipA (Hsp70 family chaperone bipA): involved in, IEA

Further genes annotated to more specific terms (9):
ANIA_00909, ANIA_01133, ANIA_01510, ANIA_03449, ANIA_08290, ANIA_08817, hsp60, ireA, yos9

Identifier: GO:0006986
Parent terms: is a response to topologically incorrect protein
Child terms with annotated genes: cellular response to unfolded protein (10)
